microRNA set: ATRX
Species: Homo sapiens
Database: miEAA, TransmiR Transcription factors precursor

microRNAs (3):
hsa-mir-663a hsa-mir-10396a hsa-mir-3648-2
